# primary ciliary dyskinesia 42

Organism: Rattus norvegicus
Source: Rat Genome Database disease ontology annotations
Evidence codes: ISO sequence orthology

A primary ciliary dyskinesia characterized by severe reduction or absence of multiple motile cilia in respiratory epithelia, onset of respiratory insufficiency soon after birth, recurrent upper and lower respiratory infections, and absence of laterality defects that has material basis in homozygous or compound heterozygous mutation in the MCIDAS gene on chromosome 5q11.2.

Genes annotated directly (1):
- Mcidas (multiciliate differentiation and DNA synthesis associated cell cycle protein): ISO from OMIM; ISO from ClinVar PMID:24033266

Identifier: DOID:0111855
Synonyms: CILD42; MCIDAS-RELATED CONDITION; primary ciliary dyskinesia 42 without situs inversus
Parent terms: is a autosomal recessive disease; is a primary ciliary dyskinesia
